Organism: Homo sapiens
Source: Harmonizome dataset TISSUES Text-mining Tissue Protein Expression Evidence Scores
Set type: tissue
Association: protein-tissue associations from automated text-mining of biomedical literature
Measurement: association by text-mining

Genes (233):
ADPGK, TP53, CASP3, BAX, CASP9, XIAP, CASP8, TNFRSF10B, TNFSF10, PARP1, ATP2C1, RNF111, BCL2L1, BIRC5, NFATC2IP, TOMM7, AKT1, FAM133A, SHPRH, CCPG1, CDKN1A, CDCA7L, ANXA5, TOP1, BCL2,
BUD23, SESN2, EGFR, CAV1, TSPYL5, TP53I3, DDIT3, CCNB1, ILKAP, TAGLN2, AIMP2, TSPYL4, CIP2A, RECK, EIF4H, MTOR, H2AX, CDK1, MDM4, DYNLT4, HERPUD1, PIK3CA, FADD, ARPC5, PRKAA2,
ROMO1, PPP1R13B, ATG5, EML4, CEBPG, CCAR1, CDC25C, RPS6KB1, RARG, SKIL, PDIA4, HDAC4, MDC1, NRAS, BECN1, CDK4, DIABLO, TUBA1B, CDH1, MIR98, DDIT4, ZNF148, ABCG2, PLK2, PTEN,
PRKDC, CERS2, CASP4, SARS1, PLP2, SNW1, FHIT, KRAS, DUSP1, HRAS, FBXO17, CLSPN, DCK, MDM2, TNFRSF10D, RUNX3, FASLG, CASP7, PPP1R13L, RASSF5, CDC25B, PTGS2, ABCC3, COL18A1, GADD45A,
TOPBP1, FAF1, CCND1, ATM, STAT3, SERPINB5, IL17RA, MMP2, SFN, MAPRE1, CLIC4, DRD5, DKK4, CA4, HDAC9, PTP4A1, XBP1, EIF2AK3, IGFBP3, TRAF4, HSPBP1, SEMA3B, CDK2, RARB, CETN2,
AXIN1, MET, NQO1, MVD, CTNND1, OCA2, THAP1, ESPL1, DDB2, BACE2, SFRP1, YBX3, HK2, RASSF1, VDAC2, HDAC3, GDF15, RRM2B, PHLDA1, NFKBIA, AKAP12, MGMT, TGFBR3, ITIH3, FDXR,
SBDS, PTK6, INHBA, MGAT3, EFEMP1, GSK3A, RXRA, STK38, MELTF, DKK2, NOX5, BIRC2, CLIC1, ADAM8, HDAC8, AKR1B10, YARS1, IL24, YY1, MYH2, PLK1, BMPR1B, PPM1D, EIF4B, CRYZ,
TNFRSF10A, MMP7, CCNE2, HIF1A, BUB1, HYOU1, PNMA1, CDKN2A, AMER1, TNFRSF6B, DNTT, DYNLT1, ACTC1, CCND3, GMNN, MYCL, TOP2B, EGR1, ADM2, TIMELESS, ERCC4, TXNL1, ABCB6, DKK1, CAT,
PKM, CHEK1, SIL1, ERCC5, TUBB4B, CXCL3, CXCL12, IGF1R, AMBP, HNRNPA2B1, CFLAR, UBC, RPS27A, UBB, HNRNPDL, HNRNPC, MIR21, HDAC1, CD55, CD59, GSTP1, H3-7, H3-3B, H3-3A, HSP90AA1,
TNFRSF21, CDK6, CASP10, SEMA3F, TYRO3, WWOX, WIF1, BAD

Gene list: large cell lung cancer cell line
